# gamma Kenyon cell

Organism: Drosophila melanogaster
Source: Alliance of Genome Resources curated wild-type expression

Mushroom body neuron that innervates the mushroom body vertical and medial lobes in the larva, but is pruned back during early pupal stages to innervate only the gamma lobe in the adult (Lee et al., 1999; Awasaki and Ito, 2004; Awasaki et al., 2006; Truman et al., 2023). The gamma neurons are the first born of the Kenyon cells, generated during embryonic and early larval stages (Lee et al., 1999).

Genes expressed here (24):
- 5-HT1B (5-hydroxytryptamine (serotonin) receptor 1B): (adult stage, in situ reporter) PMID:37782557; (adult stage, in situ reporter) PMID:28504254; 1 more
- ab (abrupt): (third instar larval stage, immunohistochemistry) PMID:23160410
- Appl (beta amyloid protein precursor-like): (first instar larval stage, immunohistochemistry) PMID:23658195; (third instar larval stage, immunohistochemistry) PMID:23658195
- bol (boule): (late third instar larval stage, immunohistochemistry) PMID:18550751; (late third instar larval stage, RNA in situ) PMID:18550751
- brp (bruchpilot): (adult stage, in situ reporter) PMID:21715635; (larval stage, immunohistochemistry) PMID:21715635; 2 more
- ChAT (Choline acetyltransferase): (adult stage, in situ reporter) PMID:18395827; (adult stage, in situ reporter); 2 more
- dbr (debra): (adult stage, in situ reporter) PMID:21991383
- Dop1R1 (Dopamine 1-like receptor 1): (adult stage, in situ reporter) PMID:29490271
- elav (embryonic lethal abnormal vision): (adult stage, in situ reporter) PMID:31454345
- ey (eyeless): (prepupal stage P1, in situ reporter) PMID:18550751; (late third instar larval stage, in situ reporter) PMID:18550751; 4 more
- Fas2 (Fasciclin 2): (pharate adult stage P15(i), in situ reporter) PMID:24068890; (adult stage, in situ reporter) PMID:24068890; 31 more
- fru (fruitless): (adult stage, in situ reporter) PMID:18395827; (adult stage, in situ reporter); 1 more
- Mef2 (Myocyte enhancer factor 2): (adult stage, in situ reporter) PMID:20668197; (adult stage, in situ reporter); 1 more
- Nrg (Neuroglian): (first instar larval stage, immunohistochemistry) PMID:23658195
- Nrt (Neurotactin): (third instar larval stage, immunohistochemistry) PMID:23658195
- Rgk1 (Rad, Gem/Kir family member 1): (adult stage, immunohistochemistry) PMID:28416593
- Rpn6 (Regulatory particle non-ATPase 6): (late third instar larval stage, RNA in situ) PMID:18550751; (prepupal stage P1, RNA in situ) PMID:18550751
- sca (scabrous): (adult stage, in situ reporter) PMID:21499254
- SLC22A (SLC22A family member): (adult stage, immunohistochemistry) PMID:27146270
- Src64B (Src oncogene at 64B): (adult stage, RNA in situ) PMID:25297111; (adult stage, in situ reporter) PMID:25297111
- Tab2 (TAK1-associated binding protein 2): (prepupal stage P1, in situ reporter) PMID:24068890; (pharate adult stage P12(ii), in situ reporter) PMID:24068890; 34 more
- Uba1 (Ubiquitin activating enzyme 1): (late third instar larval stage, RNA in situ) PMID:18550751; (prepupal stage P1, RNA in situ) PMID:18550751
- upd1 (unpaired 1): (adult stage, in situ reporter) PMID:21518857
- X11L (X11L): (third instar larval stage, immunohistochemistry) PMID:23658195

Further genes annotated to more specific terms (1):
- dnc (dunce)

Identifier: FBbt:00100247
Synonyms: gamma KC; gamma neuron; KCg; Kenyon cells (gamma lobe); mushroom body gamma neuron
Parent terms: is a Kenyon cell
Child terms with annotated genes: adult gamma Kenyon cell (2)
